Dysmorphic features
Homo sapiens, Enrichr library DisGeNET

Set type: genes associated with a disease
Resource: https://www.disgenet.org

Genes (54):
- SEPTIN9
- ATR (ATR checkpoint kinase)
- AUTS2 (activator of transcription and developmental regulator AUTS2)
- BMP2 (bone morphogenetic protein 2)
- CACNA1C (calcium voltage-gated channel subunit alpha1 C)
- CD38 (CD38 molecule)
- CDKL5 (cyclin dependent kinase like 5)
- COX4I1 (cytochrome c oxidase subunit 4I1)
- CPT2 (carnitine palmitoyltransferase 2)
- CRLF1 (cytokine receptor like factor 1)
- CTSK (cathepsin K)
- FGFR1 (fibroblast growth factor receptor 1)
- GABRA3 (gamma-aminobutyric acid type A receptor subunit alpha3)
- HRAS (HRas proto-oncogene, GTPase)
- HTC2 (hypertrichosis 2 (generalized, congenital))
- HTT (huntingtin)
- IGF1R (insulin like growth factor 1 receptor)
- IGF2 (insulin like growth factor 2)
- IGFBP3 (insulin like growth factor binding protein 3)
- IL33R (interleukin 33 receptor)
- JARID2 (jumonji and AT-rich interaction domain containing 2)
- KANSL1 (KAT8 regulatory NSL complex subunit 1)
- KCNA3 (potassium voltage-gated channel subfamily A member 3)
- KCNJ2 (potassium inwardly rectifying channel subfamily J member 2)
- MAGEL2 (MAGE family member L2)
- MECP2 (methyl-CpG binding protein 2)
- MED13L (mediator complex subunit 13L)
- MEF2C (myocyte enhancer factor 2C)
- MOGS (mannosyl-oligosaccharide glucosidase)
- MT-CO1 (mitochondrially encoded cytochrome c oxidase I)
- MVK (mevalonate kinase)
- NDN (necdin, MAGE family member)
- NF1 (neurofibromin 1)
- NRXN1 (neurexin 1)
- OTUD6B (OTU deubiquitinase 6B)
- PAX5 (paired box 5)
- PHF8 (PHD finger protein 8)
- PIGN (phosphatidylinositol glycan anchor biosynthesis class N)
- PPP2R5D (protein phosphatase 2 regulatory subunit B'delta)
- PTCHD1 (patched domain containing 1)
- PTGS1 (prostaglandin-endoperoxide synthase 1)
- REC8 (REC8 meiotic cohesin complex component)
- RSS
- RUNX1 (RUNX family transcription factor 1)
- SDS (serine dehydratase)
- SHOX (SHOX homeobox)
- SMS (spermine synthase)
- SOX5 (SRY-box transcription factor 5)
- TAF1 (TATA-box binding protein associated factor 1)
- TBL1XR1 (TBL1X/Y related 1)
- TPM2 (tropomyosin 2)
- TWIST1 (twist family bHLH transcription factor 1)
- UBE3B (ubiquitin protein ligase E3B)
- WDR20 (WD repeat domain 20)
